Organism: Arabidopsis thaliana
Source: AGRIS AtRegNet (part 2 of 5)

DAP-seq targets, PMID 27203113, continued:
AT1G77940, AT1G78020, AT1G78060, AT1G78070, AT1G78110, AT1G78170, AT1G78180, AT1G78190, AT1G78230, AT1G78250, AT1G78260, AT1G78265, AT1G78310, AT1G78400, AT1G78420, AT1G78460, AT1G78500, AT1G78530, AT1G78550, AT1G78720, AT1G78750, AT1G78760, AT1G78780, AT1G78820, AT1G78850,
AT1G78860, AT1G78890, AT1G78910, AT1G78915, AT1G78922, AT1G78930, AT1G78990, AT1G79020, AT1G79075, AT1G79100, AT1G79120, AT1G79150, AT1G79160, AT1G79170, AT1G79190, AT1G79245, AT1G79260, AT1G79390, AT1G79420, AT1G79470, AT1G79570, AT1G79600, AT1G79620, AT1G79630, AT1G79710,
AT1G79740, AT1G79890, AT1G79970, AT1G80000, AT1G80020, AT1G80030, AT1G80140, AT1G80170, AT1G80220, AT1G80230, AT1G80280, AT1G80290, AT1G80320, AT1G80380, AT1G80400, AT1G80440, AT1G80500, AT1G80520, AT1G80540, AT1G80620, AT1G80630, AT1G80750, AT1G80780, AT1G80800, AT1G80810,
AT1G80831, AT1G80940, AT1G80970, AT2G01008, AT2G01010, AT2G01023, AT2G01060, AT2G01080, AT2G01130, AT2G01160, AT2G01175, AT2G01210, AT2G01220, AT2G01275, AT2G01300, AT2G01330, AT2G01400, AT2G01410, AT2G01440, AT2G01460, AT2G01510, AT2G01540, AT2G01580, AT2G01600, AT2G01610,
AT2G01640, AT2G01667, AT2G01680, AT2G01710, AT2G01720, AT2G01780, AT2G01800, AT2G01810, AT2G01818, AT2G01820, AT2G01840, AT2G01900, AT2G02030, AT2G02050, AT2G02060, AT2G02061, AT2G02148, AT2G02170, AT2G02190, AT2G02290, AT2G02410, AT2G02430, AT2G02440, AT2G02498, AT2G02520,
AT2G02570, AT2G02590, AT2G02630, AT2G02680, AT2G02700, AT2G02720, AT2G02750, AT2G02795, AT2G02830, AT2G02835, AT2G02870, AT2G02880, AT2G02960, AT2G03010, AT2G03110, AT2G03130, AT2G03140, AT2G03200, AT2G03230, AT2G03240, AT2G03250, AT2G03270, AT2G03390, AT2G03460, AT2G03505,
AT2G03550, AT2G03565, AT2G03690, AT2G03740, AT2G03810, AT2G03821, AT2G03910, AT2G03915, AT2G03920, AT2G03930, AT2G03934, AT2G03955, AT2G03958, AT2G03960, AT2G03980, AT2G04035, AT2G04042, AT2G04060, AT2G04066, AT2G04090, AT2G04100, AT2G04110, AT2G04190, AT2G04220, AT2G04340,
AT2G04360, AT2G04378, AT2G04400, AT2G04410, AT2G04420, AT2G04490, AT2G04495, AT2G04540, AT2G04570, AT2G04625, AT2G04650, AT2G04700, AT2G04720, AT2G04790, AT2G04852, AT2G04865, AT2G04920, AT2G04925, AT2G04930, AT2G05110, AT2G05120, AT2G05160, AT2G05240, AT2G05280, AT2G05340,
AT2G05410, AT2G05420, AT2G05500, AT2G05530, AT2G05540, AT2G05610, AT2G05680, AT2G05715, AT2G05730, AT2G05740, AT2G05752, AT2G05753, AT2G05800, AT2G05801, AT2G05803, AT2G05810, AT2G05812, AT2G05830, AT2G05910, AT2G05915, AT2G05920, AT2G05950, AT2G05960, AT2G05970, AT2G05980,
AT2G06040, AT2G06045, AT2G06070, AT2G06080, AT2G06170, AT2G06260, AT2G06296, AT2G06380, AT2G06390, AT2G06400, AT2G06410, AT2G06420, AT2G06450, AT2G06500, AT2G06750, AT2G06770, AT2G06775, AT2G06822, AT2G06845, AT2G06880, AT2G06910, AT2G06985, AT2G07100, AT2G07140, AT2G07180,
AT2G07230, AT2G07240, AT2G07270, AT2G07280, AT2G07290, AT2G07300, AT2G07310, AT2G07320, AT2G07460, AT2G07486, AT2G07510, AT2G07520, AT2G07530, AT2G07550, AT2G07570, AT2G07635, AT2G07660, AT2G07682, AT2G07687, AT2G07703, AT2G07811, AT2G07880, AT2G07981, AT2G08986, AT2G09800,
AT2G09860, AT2G09865, AT2G10000, AT2G10020, AT2G10030, AT2G10120, AT2G10220, AT2G10250, AT2G10256, AT2G10260, AT2G10265, AT2G10430, AT2G10555, AT2G10600, AT2G10614, AT2G10620, AT2G10735, AT2G10760, AT2G10790, AT2G10860, AT2G10910, AT2G10950, AT2G10960, AT2G10970, AT2G10975,
AT2G10990, AT2G11010, AT2G11140, AT2G11150, AT2G11168, AT2G11190, AT2G11290, AT2G11300, AT2G11330, AT2G11410, AT2G11460, AT2G11485, AT2G11510, AT2G11522, AT2G11670, AT2G11773, AT2G11830, AT2G11851, AT2G11890, AT2G11891, AT2G11970, AT2G12000, AT2G12160, AT2G12290, AT2G12408,
AT2G12462, AT2G12500, AT2G12646, AT2G12650, AT2G12660, AT2G12730, AT2G12770, AT2G12920, AT2G13120, AT2G13130, AT2G13170, AT2G13180, AT2G13274, AT2G13295, AT2G13363, AT2G13420, AT2G13422, AT2G13440, AT2G13469, AT2G13550, AT2G13623, AT2G13630, AT2G13690, AT2G13705, AT2G13840,
AT2G13970, AT2G13975, AT2G13980, AT2G13990, AT2G14060, AT2G14080, AT2G14090, AT2G14110, AT2G14190, AT2G14200, AT2G14245, AT2G14255, AT2G14280, AT2G14290, AT2G14440, AT2G14520, AT2G14535, AT2G14550, AT2G14690, AT2G14692, AT2G14700, AT2G14710, AT2G14760, AT2G14793, AT2G14800,
AT2G14835, AT2G14846, AT2G14850, AT2G14860, AT2G14870, AT2G14878, AT2G14910, AT2G14940, AT2G14950, AT2G15020, AT2G15030, AT2G15042, AT2G15045, AT2G15060, AT2G15120, AT2G15170, AT2G15240, AT2G15270, AT2G15280, AT2G15292, AT2G15300, AT2G15330, AT2G15345, AT2G15380, AT2G15420,
AT2G15500, AT2G15560, AT2G15590, AT2G15630, AT2G15670, AT2G15690, AT2G15695, AT2G15730, AT2G15750, AT2G15815, AT2G15840, AT2G15850, AT2G15860, AT2G15870, AT2G15880, AT2G15910, AT2G15960, AT2G15980, AT2G16110, AT2G16140, AT2G16190, AT2G16210, AT2G16225, AT2G16230, AT2G16245,
AT2G16250, AT2G16290, AT2G16300, AT2G16310, AT2G16340, AT2G16365, AT2G16510, AT2G16530, AT2G16535, AT2G16540, AT2G16580, AT2G16595, AT2G16630, AT2G16660, AT2G16710, AT2G16750, AT2G16810, AT2G16900, AT2G16940, AT2G16980, AT2G16990, AT2G17000, AT2G17010, AT2G17030, AT2G17033,
AT2G17036, AT2G17043, AT2G17064, AT2G17080, AT2G17110, AT2G17115, AT2G17150, AT2G17170, AT2G17210, AT2G17300, AT2G17340, AT2G17410, AT2G17490, AT2G17500, AT2G17525, AT2G17530, AT2G17540, AT2G17556, AT2G17580, AT2G17630, AT2G17660, AT2G17680, AT2G17710, AT2G17723, AT2G17740,
AT2G17760, AT2G17810, AT2G17880, AT2G17920, AT2G17960, AT2G17970, AT2G17990, AT2G18090, AT2G18100, AT2G18110, AT2G18115, AT2G18150, AT2G18162, AT2G18196, AT2G18210, AT2G18270, AT2G18400, AT2G18420, AT2G18480, AT2G18540, AT2G18570, AT2G18590, AT2G18600, AT2G18630, AT2G18670,
AT2G18690, AT2G18735, AT2G18770, AT2G18780, AT2G18820, AT2G18890, AT2G18900, AT2G18910, AT2G18970, AT2G19000, AT2G19010, AT2G19060, AT2G19080, AT2G19090, AT2G19160, AT2G19180, AT2G19200, AT2G19210, AT2G19270, AT2G19340, AT2G19360, AT2G19385, AT2G19390, AT2G19440, AT2G19460,
AT2G19550, AT2G19650, AT2G19660, AT2G19710, AT2G19730, AT2G19780, AT2G19796, AT2G19802, AT2G19840, AT2G19880, AT2G19890, AT2G19893, AT2G19980, AT2G20030, AT2G20050, AT2G20080, AT2G20110, AT2G20142, AT2G20170, AT2G20250, AT2G20320, AT2G20330, AT2G20350, AT2G20362, AT2G20400,
AT2G20410, AT2G20420, AT2G20450, AT2G20453, AT2G20460, AT2G20723, AT2G20784, AT2G20790, AT2G20816, AT2G20835, AT2G20920, AT2G20921, AT2G20970, AT2G21040, AT2G21080, AT2G21100, AT2G21110, AT2G21120, AT2G21130, AT2G21160, AT2G21200, AT2G21220, AT2G21230, AT2G21235, AT2G21237,
AT2G21290, AT2G21300, AT2G21350, AT2G21420, AT2G21430, AT2G21460, AT2G21480, AT2G21500, AT2G21510, AT2G21520, AT2G21530, AT2G21640, AT2G21830, AT2G21840, AT2G21850, AT2G21860, AT2G21920, AT2G21960, AT2G21990, AT2G22060, AT2G22080, AT2G22145, AT2G22180, AT2G22200, AT2G22201,
AT2G22230, AT2G22270, AT2G22320, AT2G22335, AT2G22340, AT2G22380, AT2G22400, AT2G22420, AT2G22425, AT2G22460, AT2G22482, AT2G22510, AT2G22520, AT2G22590, AT2G22610, AT2G22620, AT2G22650, AT2G22660, AT2G22730, AT2G22750, AT2G22795, AT2G22802, AT2G22880, AT2G22890, AT2G22941,
AT2G22942, AT2G22960, AT2G23060, AT2G23100, AT2G23171, AT2G23230, AT2G23270, AT2G23300, AT2G23321, AT2G23348, AT2G23360, AT2G23370, AT2G23390, AT2G23440, AT2G23450, AT2G23540, AT2G23672, AT2G23673, AT2G23680, AT2G23690, AT2G23700, AT2G23755, AT2G23834, AT2G23860, AT2G23870,
AT2G23910, AT2G23945, AT2G23960, AT2G23970, AT2G24020, AT2G24040, AT2G24060, AT2G24130, AT2G24140, AT2G24165, AT2G24170, AT2G24230, AT2G24240, AT2G24280, AT2G24290, AT2G24310, AT2G24330, AT2G24350, AT2G24380, AT2G24395, AT2G24460, AT2G24470, AT2G24545, AT2G24560, AT2G24580,
AT2G24620, AT2G24625, AT2G24645, AT2G24650, AT2G24683, AT2G24696, AT2G24700, AT2G24761, AT2G24791, AT2G24834, AT2G24880, AT2G24960, AT2G25010, AT2G25100, AT2G25130, AT2G25150, AT2G25190, AT2G25200, AT2G25210, AT2G25220, AT2G25280, AT2G25320, AT2G25355, AT2G25420, AT2G25430,
AT2G25450, AT2G25482, AT2G25500, AT2G25530, AT2G25560, AT2G25565, AT2G25590, AT2G25610, AT2G25640, AT2G25650, AT2G25697, AT2G25720, AT2G25730, AT2G25760, AT2G25770, AT2G25780, AT2G25790, AT2G25830, AT2G25870, AT2G25890, AT2G25910, AT2G25920, AT2G25964, AT2G25970, AT2G26050,
AT2G26110, AT2G26120, AT2G26135, AT2G26240, AT2G26267, AT2G26380, AT2G26440, AT2G26450, AT2G26455, AT2G26470, AT2G26600, AT2G26620, AT2G26680, AT2G26692, AT2G26695, AT2G26750, AT2G26780, AT2G26790, AT2G26800, AT2G26850, AT2G26970, AT2G27080, AT2G27090, AT2G27130, AT2G27160,
AT2G27180, AT2G27200, AT2G27228, AT2G27240, AT2G27260, AT2G27285, AT2G27310, AT2G27320, AT2G27330, AT2G27340, AT2G27360, AT2G27385, AT2G27410, AT2G27480, AT2G27500, AT2G27560, AT2G27610, AT2G27630, AT2G27660, AT2G27680, AT2G27720, AT2G27740, AT2G27770, AT2G27775, AT2G27850,
AT2G27900, AT2G27930, AT2G27935, AT2G27950, AT2G27980, AT2G28050, AT2G28060, AT2G28080, AT2G28085, AT2G28130, AT2G28140, AT2G28200, AT2G28230, AT2G28240, AT2G28280, AT2G28315, AT2G28320, AT2G28330, AT2G28370, AT2G28400, AT2G28410, AT2G28450, AT2G28460, AT2G28480, AT2G28490,
AT2G28510, AT2G28540, AT2G28570, AT2G28600, AT2G28605, AT2G28620, AT2G28625, AT2G28680, AT2G28720, AT2G28755, AT2G28780, AT2G28790, AT2G28870, AT2G28940, AT2G28960, AT2G28970, AT2G28980, AT2G29000, AT2G29020, AT2G29030, AT2G29040, AT2G29060, AT2G29070, AT2G29210, AT2G29220,
AT2G29250, AT2G29340, AT2G29430, AT2G29520, AT2G29590, AT2G29600, AT2G29605, AT2G29610, AT2G29628, AT2G29670, AT2G29679, AT2G29710, AT2G29770, AT2G29780, AT2G29800, AT2G29820, AT2G29860, AT2G29910, AT2G29970, AT2G30032, AT2G30050, AT2G30100, AT2G30105, AT2G30120, AT2G30150,
AT2G30160, AT2G30190, AT2G30310, AT2G30350, AT2G30380, AT2G30430, AT2G30460, AT2G30480, AT2G30505, AT2G30530, AT2G30540, AT2G30550, AT2G30560, AT2G30615, AT2G30630, AT2G30660, AT2G30680, AT2G30700, AT2G30710, AT2G30720, AT2G30830, AT2G30850, AT2G30933, AT2G30940, AT2G30984,
AT2G31010, AT2G31018, AT2G31040, AT2G31050, AT2G31080, AT2G31090, AT2G31210, AT2G31215, AT2G31220, AT2G31240, AT2G31345, AT2G31370, AT2G31390, AT2G31432, AT2G31440, AT2G31460, AT2G31480, AT2G31540, AT2G31590, AT2G31610, AT2G31620, AT2G31625, AT2G31670, AT2G31710, AT2G31730,
AT2G31740, AT2G31751, AT2G31790, AT2G31800, AT2G31820, AT2G31850, AT2G31930, AT2G31981, AT2G31985, AT2G31990, AT2G32020, AT2G32030, AT2G32050, AT2G32060, AT2G32090, AT2G32110, AT2G32140, AT2G32150, AT2G32170, AT2G32179, AT2G32210, AT2G32275, AT2G32295, AT2G32310, AT2G32360,
AT2G32415, AT2G32430, AT2G32450, AT2G32520, AT2G32580, AT2G32710, AT2G32760, AT2G32785, AT2G32870, AT2G32970, AT2G33000, AT2G33010, AT2G33140, AT2G33160, AT2G33170, AT2G33200, AT2G33205, AT2G33220, AT2G33255, AT2G33260, AT2G33350, AT2G33360, AT2G33370, AT2G33410, AT2G33420,
AT2G33430, AT2G33435, AT2G33440, AT2G33520, AT2G33550, AT2G33585, AT2G33620, AT2G33640, AT2G33690, AT2G33705, AT2G33720, AT2G33760, AT2G33780, AT2G33793, AT2G33855, AT2G33930, AT2G33970, AT2G34010, AT2G34020, AT2G34040, AT2G34080, AT2G34110, AT2G34150, AT2G34160, AT2G34200,
AT2G34230, AT2G34300, AT2G34310, AT2G34320, AT2G34350, AT2G34355, AT2G34360, AT2G34400, AT2G34450, AT2G34510, AT2G34655, AT2G34670, AT2G34740, AT2G34750, AT2G34760, AT2G34800, AT2G34810, AT2G34910, AT2G35030, AT2G35050, AT2G35075, AT2G35120, AT2G35130, AT2G35140, AT2G35155,
AT2G35200, AT2G35260, AT2G35290, AT2G35330, AT2G35345, AT2G35460, AT2G35470, AT2G35540, AT2G35570, AT2G35585, AT2G35590, AT2G35613, AT2G35615, AT2G35637, AT2G35680, AT2G35765, AT2G35810, AT2G35850, AT2G35900, AT2G35920, AT2G35945, AT2G36026, AT2G36040, AT2G36090, AT2G36110,
AT2G36130, AT2G36170, AT2G36220, AT2G36240, AT2G36261, AT2G36290, AT2G36295, AT2G36300, AT2G36320, AT2G36355, AT2G36360, AT2G36370, AT2G36410, AT2G36430, AT2G36480, AT2G36500, AT2G36550, AT2G36570, AT2G36571, AT2G36670, AT2G36680, AT2G36690, AT2G36720, AT2G36810, AT2G36854,
AT2G36860, AT2G36881, AT2G36885, AT2G36970, AT2G36980, AT2G37030, AT2G37035, AT2G37070, AT2G37130, AT2G37140, AT2G37150, AT2G37195, AT2G37220, AT2G37420, AT2G37435, AT2G37440, AT2G37470, AT2G37500, AT2G37510, AT2G37520, AT2G37540, AT2G37555, AT2G37580, AT2G37585, AT2G37600,
AT2G37660, AT2G37670, AT2G37680, AT2G37690, AT2G37700, AT2G37730, AT2G37810, AT2G37820, AT2G37870, AT2G37900, AT2G37930, AT2G37950, AT2G37960, AT2G37980, AT2G38070, AT2G38100, AT2G38152, AT2G38160, AT2G38180, AT2G38255, AT2G38260, AT2G38304, AT2G38350, AT2G38365, AT2G38370,
AT2G38410, AT2G38430, AT2G38520, AT2G38544, AT2G38570, AT2G38580, AT2G38600, AT2G38660, AT2G38680, AT2G38740, AT2G38790, AT2G38830, AT2G38890, AT2G38905, AT2G38920, AT2G38995, AT2G39000, AT2G39020, AT2G39110, AT2G39160, AT2G39240, AT2G39300, AT2G39360, AT2G39400, AT2G39410,
AT2G39445, AT2G39580, AT2G39590, AT2G39630, AT2G39640, AT2G39670, AT2G39710, AT2G39795, AT2G39851, AT2G39855, AT2G39865, AT2G39870, AT2G39910, AT2G39975, AT2G39980, AT2G40008, AT2G40010, AT2G40070, AT2G40081, AT2G40120, AT2G40230, AT2G40240, AT2G40250, AT2G40280, AT2G40290,
AT2G40360, AT2G40390, AT2G40400, AT2G40430, AT2G40440, AT2G40450, AT2G40480, AT2G40520, AT2G40600, AT2G40620, AT2G40640, AT2G40660, AT2G40710, AT2G40711, AT2G40720, AT2G40745, AT2G40765, AT2G40800, AT2G40802, AT2G40815, AT2G40920, AT2G40925, AT2G40980, AT2G40990, AT2G41040,
AT2G41080, AT2G41150, AT2G41160, AT2G41170, AT2G41190, AT2G41312, AT2G41360, AT2G41380, AT2G41400, AT2G41415, AT2G41450, AT2G41451, AT2G41470, AT2G41475, AT2G41550, AT2G41610, AT2G41620, AT2G41640, AT2G41670, AT2G41705, AT2G41710, AT2G41730, AT2G41750, AT2G41760, AT2G41790,
AT2G41810, AT2G41820, AT2G41835, AT2G41870, AT2G41890, AT2G41905, AT2G41945, AT2G41970, AT2G41980, AT2G41990, AT2G42020, AT2G42040, AT2G42060, AT2G42100, AT2G42170, AT2G42190, AT2G42220, AT2G42230, AT2G42240, AT2G42290, AT2G42300, AT2G42310, AT2G42320, AT2G42330, AT2G42340,
AT2G42360, AT2G42370, AT2G42388, AT2G42390, AT2G42420, AT2G42460, AT2G42470, AT2G42485, AT2G42520, AT2G42560, AT2G42660, AT2G42730, AT2G42760, AT2G42770, AT2G42780, AT2G42835, AT2G42860, AT2G42900, AT2G42940, AT2G42950, AT2G42955, AT2G42960, AT2G42970, AT2G42975, AT2G42990,
AT2G43110, AT2G43120, AT2G43140, AT2G43150, AT2G43160, AT2G43180, AT2G43200, AT2G43220, AT2G43230, AT2G43250, AT2G43260, AT2G43261, AT2G43300, AT2G43340, AT2G43375, AT2G43386, AT2G43390, AT2G43480, AT2G43560, AT2G43590, AT2G43620, AT2G43670, AT2G43700, AT2G43720, AT2G43780,
AT2G43800, AT2G43945, AT2G43960, AT2G43990, AT2G44010, AT2G44040, AT2G44060, AT2G44130, AT2G44140, AT2G44198, AT2G44200, AT2G44210, AT2G44220, AT2G44230, AT2G44240, AT2G44250, AT2G44260, AT2G44300, AT2G44330, AT2G44400, AT2G44410, AT2G44420, AT2G44430, AT2G44500, AT2G44530,
AT2G44578, AT2G44600, AT2G44630, AT2G44640, AT2G44660, AT2G44710, AT2G44730, AT2G44760, AT2G44820, AT2G44830, AT2G44920, AT2G44925, AT2G44940, AT2G45010, AT2G45030, AT2G45040, AT2G45060, AT2G45161, AT2G45180, AT2G45220, AT2G45260, AT2G45290, AT2G45300, AT2G45320, AT2G45340,
AT2G45360, AT2G45390, AT2G45403, AT2G45412, AT2G45434, AT2G45460, AT2G45500, AT2G45530, AT2G45540, AT2G45610, AT2G45620, AT2G45630, AT2G45695, AT2G45700, AT2G45730, AT2G45750, AT2G45780, AT2G45810, AT2G45820, AT2G45840, AT2G45850, AT2G45860, AT2G45870, AT2G45940, AT2G46040,
AT2G46060, AT2G46140, AT2G46150, AT2G46160, AT2G46170, AT2G46230, AT2G46300, AT2G46308, AT2G46320, AT2G46375, AT2G46380, AT2G46420, AT2G46490, AT2G46520, AT2G46535, AT2G46550, AT2G46560, AT2G46572, AT2G46620, AT2G46630, AT2G46662, AT2G46735, AT2G46780, AT2G46810, AT2G46850,
AT2G46915, AT2G46995, AT2G47010, AT2G47115, AT2G47150, AT2G47250, AT2G47280, AT2G47310, AT2G47320, AT2G47330, AT2G47360, AT2G47370, AT2G47410, AT2G47440, AT2G47500, AT2G47530, AT2G47540, AT2G47550, AT2G47630, AT2G47640, AT2G47680, AT2G47720, AT2G47790, AT2G47820, AT2G47970,
AT2G48000, AT2G48030, AT2G48060, AT2G48100, AT2G48121, AT2G48130, AT2G48160, AT3G01015, AT3G01060, AT3G01190, AT3G01240, AT3G01260, AT3G01300, AT3G01310, AT3G01325, AT3G01350, AT3G01380, AT3G01430, AT3G01450, AT3G01472, AT3G01490, AT3G01513, AT3G01516, AT3G01520, AT3G01560,
AT3G01570, AT3G01590, AT3G01620, AT3G01660, AT3G01710, AT3G01720, AT3G01730, AT3G01750, AT3G01760, AT3G01810, AT3G01820, AT3G01850, AT3G01860, AT3G01870, AT3G01880, AT3G01920, AT3G01930, AT3G01940, AT3G01960, AT3G01980, AT3G02030, AT3G02060, AT3G02065, AT3G02070, AT3G02100,
AT3G02160, AT3G02242, AT3G02250, AT3G02300, AT3G02360, AT3G02390, AT3G02400, AT3G02430, AT3G02490, AT3G02500, AT3G02510, AT3G02530, AT3G02555, AT3G02560, AT3G02590, AT3G02610, AT3G02640, AT3G02650, AT3G02670, AT3G02740, AT3G02750, AT3G02760, AT3G02790, AT3G02820, AT3G02860,
AT3G02880, AT3G02890, AT3G02900, AT3G02930, AT3G03010, AT3G03030, AT3G03060, AT3G03070, AT3G03080, AT3G03130, AT3G03150, AT3G03270, AT3G03305, AT3G03320, AT3G03360, AT3G03430, AT3G03440, AT3G03550, AT3G03570, AT3G03610, AT3G03620, AT3G03626, AT3G03680, AT3G03776, AT3G03855,
AT3G03870, AT3G03880, AT3G03890, AT3G03920, AT3G03930, AT3G03940, AT3G03960, AT3G04010, AT3G04020, AT3G04050, AT3G04130, AT3G04140, AT3G04160, AT3G04220, AT3G04300, AT3G04320, AT3G04330, AT3G04350, AT3G04445, AT3G04470, AT3G04490, AT3G04500, AT3G04540, AT3G04550, AT3G04560,
AT3G04590, AT3G04640, AT3G04715, AT3G04721, AT3G04732, AT3G04750, AT3G04760, AT3G04840, AT3G04850, AT3G04854, AT3G04855, AT3G04860, AT3G04903, AT3G04920, AT3G04930, AT3G04960, AT3G04980, AT3G05060, AT3G05070, AT3G05152, AT3G05155, AT3G05165, AT3G05220, AT3G05230, AT3G05260,
AT3G05280, AT3G05320, AT3G05345, AT3G05390, AT3G05410, AT3G05425, AT3G05440, AT3G05470, AT3G05540, AT3G05545, AT3G05550, AT3G05560, AT3G05602, AT3G05610, AT3G05620, AT3G05640, AT3G05670, AT3G05675, AT3G05685, AT3G05730, AT3G05746, AT3G05755, AT3G05770, AT3G05810, AT3G05858,
AT3G05900, AT3G05905, AT3G05920, AT3G05936, AT3G05937, AT3G05940, AT3G05975, AT3G06070, AT3G06130, AT3G06142, AT3G06145, AT3G06160, AT3G06180, AT3G06200, AT3G06240, AT3G06280, AT3G06310, AT3G06335, AT3G06390, AT3G06433, AT3G06470, AT3G06480, AT3G06530, AT3G06545, AT3G06570,
AT3G06620, AT3G06630, AT3G06665, AT3G06670, AT3G06760, AT3G06780, AT3G06870, AT3G06880, AT3G06950, AT3G06980, AT3G07010, AT3G07025, AT3G07070, AT3G07090, AT3G07140, AT3G07150, AT3G07170, AT3G07190, AT3G07200, AT3G07210, AT3G07215, AT3G07230, AT3G07250, AT3G07260, AT3G07270,
AT3G07280, AT3G07310, AT3G07320, AT3G07340, AT3G07350, AT3G07400, AT3G07470, AT3G07500, AT3G07510, AT3G07540, AT3G07580, AT3G07660, AT3G07670, AT3G07690, AT3G07700, AT3G07710, AT3G07720, AT3G07730, AT3G07760, AT3G07810, AT3G07870, AT3G07900, AT3G07920, AT3G07940, AT3G07950,
AT3G08020, AT3G08490, AT3G08505, AT3G08530, AT3G08570, AT3G08600, AT3G08610, AT3G08620, AT3G08630, AT3G08636, AT3G08762, AT3G08780, AT3G08790, AT3G08810, AT3G08820, AT3G08885, AT3G08890, AT3G08960, AT3G08980, AT3G09000, AT3G09010, AT3G09032, AT3G09035, AT3G09080, AT3G09100,
AT3G09160, AT3G09200, AT3G09250, AT3G09280, AT3G09310, AT3G09320, AT3G09385, AT3G09410, AT3G09470, AT3G09505, AT3G09570, AT3G09670, AT3G09700, AT3G09760, AT3G09925, AT3G09980, AT3G09990, AT3G10030, AT3G10035, AT3G10040, AT3G10116, AT3G10120, AT3G10180, AT3G10185, AT3G10195,
AT3G10200, AT3G10210, AT3G10240, AT3G10250, AT3G10260, AT3G10300, AT3G10320, AT3G10350, AT3G10430, AT3G10470, AT3G10510, AT3G10540, AT3G10630, AT3G10680, AT3G10720, AT3G10750, AT3G10770, AT3G10790, AT3G10810, AT3G10820, AT3G10845, AT3G10900, AT3G10910, AT3G10912, AT3G10915,
AT3G10930, AT3G10980, AT3G10990, AT3G11000, AT3G11100, AT3G11130, AT3G11150, AT3G11160, AT3G11165, AT3G11180, AT3G11210, AT3G11230, AT3G11250, AT3G11280, AT3G11300, AT3G11325, AT3G11385, AT3G11395, AT3G11405, AT3G11450, AT3G11460, AT3G11490, AT3G11500, AT3G11530, AT3G11560,
AT3G11580, AT3G11590, AT3G11591, AT3G11620, AT3G11640, AT3G11680, AT3G11690, AT3G11760, AT3G11780, AT3G11830, AT3G11870, AT3G11880, AT3G11950, AT3G11960, AT3G11964, AT3G11990, AT3G12020, AT3G12050, AT3G12130, AT3G12170, AT3G12190, AT3G12210, AT3G12320, AT3G12370, AT3G12410,
AT3G12430, AT3G12450, AT3G12502, AT3G12510, AT3G12545, AT3G12590, AT3G12650, AT3G12760, AT3G12775, AT3G12835, AT3G12840, AT3G12870, AT3G12900, AT3G12910, AT3G12915, AT3G12950, AT3G12955, AT3G12965, AT3G12970, AT3G12981, AT3G13020, AT3G13140, AT3G13150, AT3G13180, AT3G13190,
AT3G13210, AT3G13224, AT3G13225, AT3G13226, AT3G13227, AT3G13240, AT3G13270, AT3G13280, AT3G13430, AT3G13435, AT3G13480, AT3G13510, AT3G13525, AT3G13590, AT3G13610, AT3G13670, AT3G13760, AT3G13770, AT3G13800, AT3G13840, AT3G13845, AT3G13857, AT3G13898, AT3G13930, AT3G13940,
AT3G13950, AT3G13980, AT3G13990, AT3G14040, AT3G14060, AT3G14067, AT3G14160, AT3G14170, AT3G14172, AT3G14190, AT3G14205, AT3G14220, AT3G14260, AT3G14280, AT3G14320, AT3G14330, AT3G14360, AT3G14380, AT3G14431, AT3G14452, AT3G14470, AT3G14475, AT3G14480, AT3G14500, AT3G14520,
AT3G14530, AT3G14580, AT3G14595, AT3G14600, AT3G14710, AT3G14740, AT3G14780, AT3G14830, AT3G14840, AT3G14880, AT3G14920, AT3G14960, AT3G14970, AT3G15010, AT3G15040, AT3G15080, AT3G15090, AT3G15110, AT3G15115, AT3G15120, AT3G15130, AT3G15180, AT3G15220, AT3G15250, AT3G15300,
AT3G15358, AT3G15380, AT3G15430, AT3G15460, AT3G15470, AT3G15518, AT3G15530, AT3G15534, AT3G15536, AT3G15548, AT3G15590, AT3G15604, AT3G15630, AT3G15640, AT3G15670, AT3G15700, AT3G15740, AT3G15780, AT3G15810, AT3G15860, AT3G15870, AT3G15920, AT3G15940, AT3G15970, AT3G16060,
AT3G16175, AT3G16230, AT3G16280, AT3G16330, AT3G16350, AT3G16370, AT3G16432, AT3G16565, AT3G16580, AT3G16600, AT3G16660, AT3G16670, AT3G16680, AT3G16710, AT3G16712, AT3G16750, AT3G16800, AT3G16840, AT3G16851, AT3G16880, AT3G16940, AT3G17020, AT3G17050, AT3G17070, AT3G17080,
AT3G17100, AT3G17110, AT3G17130, AT3G17152, AT3G17200, AT3G17225, AT3G17260, AT3G17261, AT3G17290, AT3G17400, AT3G17430, AT3G17500, AT3G17520, AT3G17540, AT3G17570, AT3G17580, AT3G17640, AT3G17715, AT3G17720, AT3G17770, AT3G17780, AT3G17845, AT3G17850, AT3G17890, AT3G17900,
AT3G17920, AT3G17998, AT3G18020, AT3G18060, AT3G18120, AT3G18145, AT3G18150, AT3G18170, AT3G18180, AT3G18190, AT3G18210, AT3G18215, AT3G18230, AT3G18235, AT3G18250, AT3G18282, AT3G18291, AT3G18310, AT3G18350, AT3G18360, AT3G18430, AT3G18450, AT3G18460, AT3G18470, AT3G18560,
AT3G18600, AT3G18620, AT3G18640, AT3G18720, AT3G18773, AT3G18777, AT3G18790, AT3G18800, AT3G18840, AT3G18860, AT3G18930, AT3G18950, AT3G19002, AT3G19010, AT3G19025, AT3G19035, AT3G19070, AT3G19080, AT3G19100, AT3G19120, AT3G19184, AT3G19200, AT3G19310, AT3G19360, AT3G19370,
AT3G19390, AT3G19400, AT3G19508, AT3G19540, AT3G19560, AT3G19595, AT3G19615, AT3G19680, AT3G19690, AT3G19780, AT3G19800, AT3G19810, AT3G19850, AT3G19880, AT3G19895, AT3G19910, AT3G19940, AT3G19950, AT3G19970, AT3G20010, AT3G20015, AT3G20030, AT3G20150, AT3G20170, AT3G20240,
AT3G20260, AT3G20280, AT3G20390, AT3G20430, AT3G20510, AT3G20620, AT3G20650, AT3G20680, AT3G20720, AT3G20730, AT3G20760, AT3G20790, AT3G20800, AT3G20820, AT3G20850, AT3G20898, AT3G20975, AT3G21210, AT3G21290, AT3G21295, AT3G21310, AT3G21320, AT3G21351, AT3G21390, AT3G21400,
AT3G21410, AT3G21450, AT3G21465, AT3G21470, AT3G21480, AT3G21530, AT3G21540, AT3G21610, AT3G21620, AT3G21650, AT3G21670, AT3G21680, AT3G21690, AT3G21710, AT3G21755, AT3G21790, AT3G21791, AT3G21805, AT3G21810, AT3G21900, AT3G21920, AT3G21940, AT3G21950, AT3G21985, AT3G22030,
AT3G22060, AT3G22072, AT3G22121, AT3G22136, AT3G22142, AT3G22150, AT3G22160, AT3G22180, AT3G22183, AT3G22210, AT3G22220, AT3G22240, AT3G22250, AT3G22260, AT3G22270, AT3G22290, AT3G22340, AT3G22345, AT3G22410, AT3G22415, AT3G22430, AT3G22440, AT3G22450, AT3G22530, AT3G22540,
AT3G22550, AT3G22570, AT3G22600, AT3G22620, AT3G22710, AT3G22730, AT3G22770, AT3G22800, AT3G22810, AT3G22910, AT3G22920, AT3G22961, AT3G22968, AT3G22970, AT3G23040, AT3G23060, AT3G23080, AT3G23085, AT3G23090, AT3G23109, AT3G23160, AT3G23170, AT3G23172, AT3G23175, AT3G23200,
AT3G23245, AT3G23270, AT3G23300, AT3G23320, AT3G23330, AT3G23370, AT3G23450, AT3G23460, AT3G23540, AT3G23550, AT3G23570, AT3G23600, AT3G23620, AT3G23645, AT3G23660, AT3G23740, AT3G23750, AT3G23770, AT3G23840, AT3G23850, AT3G23860, AT3G23880, AT3G23900, AT3G23930, AT3G23940,
AT3G23950, AT3G23960, AT3G24000, AT3G24005, AT3G24020, AT3G24030, AT3G24040, AT3G24060, AT3G24070, AT3G24080, AT3G24180, AT3G24190, AT3G24200, AT3G24210, AT3G24230, AT3G24250, AT3G24330, AT3G24420, AT3G24450, AT3G24460, AT3G24480, AT3G24490, AT3G24510, AT3G24517, AT3G24535,
AT3G24600, AT3G24640, AT3G24710, AT3G24715, AT3G24740, AT3G24750, AT3G24760, AT3G24780, AT3G24840, AT3G24850, AT3G24860, AT3G24929, AT3G25014, AT3G25030, AT3G25080, AT3G25099, AT3G25150, AT3G25190, AT3G25221, AT3G25225, AT3G25233, AT3G25260, AT3G25270, AT3G25280, AT3G25290,
AT3G25410, AT3G25480, AT3G25510, AT3G25570, AT3G25572, AT3G25630, AT3G25640, AT3G25660, AT3G25700, AT3G25720, AT3G25790, AT3G25795, AT3G25810, AT3G25840, AT3G25870, AT3G25880, AT3G25930, AT3G25990, AT3G26000, AT3G26040, AT3G26050, AT3G26110, AT3G26134, AT3G26235, AT3G26340,
AT3G26370, AT3G26440, AT3G26445, AT3G26486, AT3G26490, AT3G26530, AT3G26539, AT3G26550, AT3G26560, AT3G26590, AT3G26610, AT3G26700, AT3G26720, AT3G26730, AT3G26747, AT3G26750, AT3G26770, AT3G26775, AT3G26782, AT3G26890, AT3G26922, AT3G26934, AT3G26950, AT3G26960, AT3G26990,
AT3G27040, AT3G27100, AT3G27110, AT3G27120, AT3G27140, AT3G27180, AT3G27200, AT3G27220, AT3G27250, AT3G27270, AT3G27283, AT3G27290, AT3G27321, AT3G27330, AT3G27331, AT3G27350, AT3G27360, AT3G27400, AT3G27410, AT3G27420, AT3G27425, AT3G27450, AT3G27490, AT3G27520, AT3G27540,
AT3G27570, AT3G27590, AT3G27600, AT3G27630, AT3G27680, AT3G27809, AT3G27825, AT3G27870, AT3G27880, AT3G27910, AT3G27930, AT3G27950, AT3G27965, AT3G28020, AT3G28040, AT3G28110, AT3G28140, AT3G28157, AT3G28170, AT3G28220, AT3G28280, AT3G28295, AT3G28330, AT3G28370, AT3G28420,
AT3G28430, AT3G28460, AT3G28510, AT3G28590, AT3G28600, AT3G28630, AT3G28660, AT3G28670, AT3G28685, AT3G28700, AT3G28720, AT3G28790, AT3G28800, AT3G28810, AT3G28850, AT3G28855, AT3G28880, AT3G28918, AT3G28925, AT3G28945, AT3G28980, AT3G29032, AT3G29033, AT3G29037, AT3G29040,
AT3G29075, AT3G29105, AT3G29120, AT3G29130, AT3G29140, AT3G29156, AT3G29170, AT3G29180, AT3G29185, AT3G29187, AT3G29240, AT3G29260, AT3G29265, AT3G29300, AT3G29305, AT3G29310, AT3G29330, AT3G29410, AT3G29430, AT3G29520, AT3G29578, AT3G29618, AT3G29630, AT3G29633, AT3G29639

Transcription factor: MYB31 (AT1G74650)
